GO term: long-chain-alcohol oxidase activity
Species: Candidozyma auris
Database: Gene Ontology annotations
Description: Catalysis of the reaction: 2 long-chain alcohol + O2 = 2 long-chain aldehyde + 2 H2O.
Identifier: GO:0046577
Synonyms: fatty alcohol oxidase activity; long-chain fatty alcohol oxidase activity
Parent terms: is a oxidoreductase activity, acting on the CH-OH group of donors, oxygen as acceptor
Aspect: molecular function
Evidence codes: IEA electronic annotation

Genes annotated directly (1):
- B9J08_000581: enables, IEA
